# AUGUCUG

Organism: Gallus gallus
Source: miEAA, miRBase Seed family mature

microRNAs (1):
- gga-miR-6601-3p
